# DG(18:1n9/0:0/18:2n6)

Organism: Homo sapiens
Source: Harmonizome dataset HMDB Metabolites of Enzymes
Set type: metabolite
Association: protein-metabolite associations by manual literature curation
Measurement: association by literature curation

Genes (108):
MOGAT1, PNLIPRP1, RASGRP1, DGKG, RASSF1, MOGAT3, PRKCI, GAL3ST1, PRKCB, PLCD3, PLCG2, VAV3, PLCH1, LIPE, DGKD, PLCD4, TRPC7, DGKK, AKAP13, CDIPT, PNPLA3, PRKD2, DAGLB, ARHGAP29, PRKCG,
DGKA, CDC42BPB, PNLIP, UNC13B, PGS1, SGMS1, PRKCA, PRKCD, DGKE, PLCB3, LPL, PLPP2, GMIP, AWAT2, PLCH2, DGKI, DGAT2, PLEKHM1, TNS2, DEF8, UNC13A, RASGRP2, RASGRP4, TRPC6, UNC13C,
AWAT1, CDC42BPA, PRKCQ, ARHGEF28, AGK, CDS2, DGKB, PRKCE, STAC3, ARHGEF2, PLCB2, PLCG1, PNPLA4, VAV2, CHPT1, ROCK1, CIT, PITPNM1, PLEKHM3, DGKQ, PRKD3, TRPC3, LIPG, SGMS2, RAPGEF2,
PRKD1, PLPP3, PLCB1, KSR2, DGKH, PCYT1A, PLCZ1, KSR1, LIPC, CDS1, PNLIPRP3, DGAT2L6, SLC27A1, PNLIPRP2, PLCE1, PRKCZ, ARHGAP45, DGAT1, PLPP1, MYO9B, BRAF, PLCD1, ROCK2, ARAF, PNPLA2,
DAGLA, LIPF, PLCB4, RAF1, CEL, PRKCH, MOGAT2, CDC42BPG

Link: http://www.hmdb.ca/metabolites/HMDB56202
